# CALCIMYCIN

Organism: Homo sapiens
Source: Harmonizome dataset DGIdb Drug Targets 2026
Set type: drug
Association: protein-drug associations by data aggregation and curation
Measurement: association by data aggregation

An aminobenzoic acid that has formula C29H37N3O6. (Chemical Entities of Biological Interest Ontology, CHEBI_3305)

Genes (16):
XBP1 NPSR1 RGS4 HSP90AA1 MTOR DRD1 CBX1 MAPK1 SMAD3 ATXN2 ATAD5 KCNH2 IDH1 GMNN VDR NFE2L2

Link: https://dgidb.org/results?searchType=drug&searchTerms=CALCIMYCIN
